negative regulation of Ras protein signal transduction (GO:0046580)
Caenorhabditis elegans, WormEnrichr library Coexpression Predicted GO Biological Process 2018

Set type: genes predicted for the term from their co-expression with genes already linked to it

Genes (138):
- alg-2 (Protein argonaute-1)
- amx-1 (Lysine-specific histone demethylase 1B homolog)
- ani-1 (Anillin-like protein 1)
- apr-1 (Adenomatous polyposis coli protein;Adenomatous polyposis coli protein-related protein 1)
- arr-1 (Beta-arrestin arr-1)
- asd-1 (RRM domain-containing protein)
- atg-2 (Autophagy-related protein 2)
- cam-1 (Tyrosine-protein kinase receptor cam-1)
- capg-1 (Condensin complex subunit capg-1)
- cav-1 (Caveolin;Caveolin-1)
- cbp-1 (Protein cbp-1)
- ccr-4 (poly(A)-specific ribonuclease)
- cdc-14 (Tyrosine-protein phosphatase cdc-14)
- cdc-25.2 (M-phase inducer phosphatase;M-phase inducer phosphatase cdc-25.2)
- cdh-4 (Cadherin-4)
- cdl-1 (Histone RNA hairpin-binding protein)
- cdt-1 (CDT1 Geminin-binding domain-containing protein)
- cec-4 (Chromo domain-containing protein cec-4)
- ced-11 (Protein ced-11)
- ced-9 (Apoptosis regulator ced-9)
- ceh-36 (Homeobox protein ceh-36)
- cfz-2 (Frizzled-2)
- chd-3 (Chromodomain-helicase-DNA-binding protein 3 homolog)
- cht-1 (putative endochitinase)
- cls-3 (Protein CLASP-3)
- cnt-2 (Arf-GAP with ANK repeat and PH domain-containing protein cnt-2)
- coh-1 (Rad21/Rec8-like protein C-terminal eukaryotic domain-containing protein;Rad21_Rec8 domain-containing protein)
- crb-1 (uncharacterized protein)
- cya-1 (G2/mitotic-specific cyclin-A1)
- cyk-4 (Rac GTPase-activating protein 1)
- dcp-66 (Transcription factor dcp-66)
- ddx-17 (RNA helicase)
- div-1 (DNA polymerase alpha subunit B)
- dlg-1 (Disks large homolog 1)
- dpy-22 (Mediator of RNA polymerase II transcription subunit 12)
- dpy-26 (Condensin complex subunit dpy-26)
- dpy-27 (Chromosome condensation protein dpy-27)
- dpy-28 (Condensin complex subunit 1)
- dsh-2 (DiSHevelled related)
- ebax-1 (SWIM-type domain-containing protein)
- efl-1 (E2F/DP family winged-helix DNA-binding domain-containing protein)
- efn-4 (Ephrin-4)
- egl-27 (Egg-laying defective protein 27;GATA-type domain-containing protein)
- elt-1 (GATA-type domain-containing protein;Transcription factor elt-1)
- emb-5 (Suppressor of Ty 6 homolog)
- epg-2 (Ectopic P granules protein 2)
- epg-7 (Autophagy-related protein 11 C-terminal domain-containing protein)
- ergo-1 (Piwi domain-containing protein;Piwi-like protein ergo-1)
- eya-1 (Protein phosphatase eya-1)
- F33H2.3 (Acidic leucine-rich nuclear phosphoprotein 32-related protein 1)
- gei-4 (BZIP domain-containing protein)
- gex-2 (Cytoplasmic FMR1-interacting protein homolog)
- gfi-3 (Protein gfi-3)
- git-1 (Arf-GAP domain-containing protein)
- ham-3 (SWI/SNF chromatin-remodeling accessory subunit 1)
- hcp-6 (Condensin-2 complex subunit hcp-6)
- hda-1 (Histone deacetylase 1)
- hel-1 (Spliceosome RNA helicase DDX39B homolog)
- hid-1 (Protein HID1)
- his-72 (Histone H3.3 type 2)
- hlh-2 (Helix-loop-helix protein hlh-2)
- hmg-1.2 (High mobility group protein 1.2)
- hrpa-1 (Heterogeneous nuclear ribonucleoprotein A1)
- icp-1 (Inner centromere protein ARK-binding domain-containing protein)
- isw-1 (Chromatin-remodeling complex ATPase chain isw-1)
- jmjd-2 (Lysine-specific demethylase 4)
- K11G12.6 (Lipase maturation factor)
- kle-2 (Condensin-2 complex subunit kle-2)
- let-418 (Protein let-418)
- let-526 (ARID domain-containing protein)
- lin-15B (Protein lin-15B)
- lin-35 (Retinoblastoma-like protein homolog lin-35)
- lin-53 (putative histone-binding protein lin-53)
- lin-66 (GATA-type domain-containing protein)
- mab-20 (Semaphorin-2A)
- magi-1 (Guanylate kinase;Membrane-associated guanylate kinase, WW and PDZ domain-containing protein 2;PDZ domain-containing protein)
- mcd-1 (Modifier of cell death)
- mcm-7 (DNA replication licensing factor MCM7)
- mec-8 (RRM domain-containing protein)
- mep-1 (MOG interacting and ectopic P-granules protein 1)
- mig-14 (Protein wntless homolog)
- mis-12 (uncharacterized protein)
- mtm-3 (Phosphatidylinositol-3,5-bisphosphate 3-phosphatase MTMR3)
- myrf-2 (Myelin regulatory factor homolog 2, N-terminal)
- nono-1 (NOPS domain-containing protein;RRM domain-containing protein)
- nrde-3 (Nuclear RNAi defective-3 protein)
- paa-1 (putative serine/threonine-protein phosphatase PP2A regulatory subunit)
- panl-3 (PAN2-PAN3 deadenylation complex subunit PAN3)
- pat-3 (Integrin beta pat-3)
- pbrm-1 (Bromo domain-containing protein;HMG box domain-containing protein)
- pcn-1 (Proliferating cell nuclear antigen)
- phf-10 (PHD finger protein 10;PHD-type domain-containing protein)
- pig-1 (Maternal embryonic leucine zipper kinase)
- pkn-1 (protein kinase C)
- pola-1 (DNA polymerase)
- pop-1 (Protein pop-1)
- pqe-1 (Putative RNA exonuclease pqe-1)
- prp-8 (Pre-mRNA-splicing factor 8 homolog)
- rsp-2 (putative splicing factor, arginine/serine-rich 2)
- sam-10 (Single-stranded DNA-binding protein homolog sam-10)
- sax-3 (Protein sax-3)
- sdc-1 (C2H2-type domain-containing protein;Zinc finger protein sdc-1)
- sdc-3 (Zinc finger protein sdc-3)
- sdn-1 (Syndecan;putative syndecan)
- set-1 (Histone-lysine N-methyltransferase set-1;SET domain-containing protein)
- set-16 (PHD-type domain-containing protein)
- set-26 (Histone-lysine N-methyltransferase set-26)
- sex-1 (Steroid hormone receptor family member cnr14)
- skp-1 (mammalian SKIP (Ski interacting protein) homolog)
- sli-1 (E3 ubiquitin-protein ligase CBL)
- sop-2 (Polycomb protein sop-2;SAM domain-containing protein)
- sor-1 (Sop-2-related protein 1)
- spat-3 (E3 ubiquitin-protein ligase RING2 homolog spat-3)
- spc-1 (Spectrin alpha chain)
- src-1 (Tyrosine protein-kinase src-1)
- sup-26 (RRM domain-containing protein)
- sur-2 (Mediator of RNA polymerase II transcription subunit 23)
- swan-1 (WD_REPEATS_REGION domain-containing protein)
- swsn-1 (SANT domain-containing protein;SWI/SNF complex subunit SMARCC2;SWIRM-assoc_1 domain-containing protein)
- swsn-2.2 (SWI/SNF chromatin-remodeling accessory subunit 2)
- sys-1 (Beta-catenin homolog sys-1)
- tam-1 (RING-type domain-containing protein)
- tba-1 (Tubulin alpha chain)
- ten-1 (EGF-like domain-containing protein;Teneurin-1;Tox-GHH domain-containing protein)
- tlk-1 (Protein kinase domain-containing protein;Serine/threonine-protein kinase tousled-like 1)
- top-2 (DNA topoisomerase 2 top-2)
- tsp-21 (Tetraspanin-21)
- ubc-3 (UBC core domain-containing protein;UBIQUITIN_CONJUGAT_2 domain-containing protein)
- unc-37 (Transcription factor unc-37)
- unc-40 (Netrin receptor unc-40)
- unc-84 (Nuclear migration and anchoring protein unc-84)
- vab-1 (Ephrin receptor 1)
- wdr-5.1 (WD repeat-containing protein wdr-5.1)
- wnk-1 (Serine/threonine-protein kinase WNK)
- xpo-1 (Exportin-1 C-terminal domain-containing protein;Importin N-terminal domain-containing protein)
- zeel-1 (TIR domain-containing protein)
- zen-4 (Kinesin-like protein)
- ztf-11 (Zinc finger protein ztf-11)
